Organism: Escherichia coli K-12
Source: Gene Ontology annotations
Aspect: biological process
Evidence codes: IBA biological aspect of ancestor; IDA direct assay; IEA electronic annotation

Genes annotated directly (1):
- dcd (dCTP deaminase): acts upstream of or within, IDA PMID:15539408 | involved in, IEA; IBA

GO term: dUTP biosynthetic process
The chemical reactions and pathways resulting in the formation of dUTP, deoxyuridine (5'-)triphosphate.
Identifier: GO:0006229
Synonyms: dUTP anabolism; dUTP biosynthesis; dUTP formation; dUTP synthesis
Parent terms: is a deoxyribonucleoside triphosphate biosynthetic process; is a pyrimidine deoxyribonucleoside triphosphate biosynthetic process; is a pyrimidine deoxyribonucleotide biosynthetic process; is a dUTP metabolic process
